Organism: Gallus gallus
Source: Gene Ontology annotations
Aspect: biological process
Evidence codes: IEA electronic annotation

Genes annotated directly: involved in, IEA (7):
A0A8V0YWF9, GLRX3, HSCB, ISCU, LOC107050964, NDUFAB1, NFS1

GO term: [2Fe-2S] cluster assembly
The incorporation of two iron atoms and two sulfur atoms into an iron-sulfur cluster.
Identifier: GO:0044571
Synonyms: 2Fe-2S cluster assembly
Parent terms: is a iron-sulfur cluster assembly
